Organism: Homo sapiens
Source: DSigDB
Evidence: approved drug, PubChem bioassay activity

Targets (3):
- CYP2C19 (cytochrome P450 family 2 subfamily C member 19): Potency 3.1623 uM
- CYP2C9 (cytochrome P450 family 2 subfamily C member 9): Potency 3.1623 uM
- SLC6A4 (solute carrier family 6 member 4): Ki 0.001 uM; IC50 4.6 uM

Compound: Escitalopram
